GO term: interleukin-8 binding
Species: Mus musculus
Database: Gene Ontology annotations
Description: Binding to interleukin-8.
Identifier: GO:0019959
Synonyms: IL-8 binding
Parent terms: is a C-X-C chemokine binding
Aspect: molecular function
Evidence codes: IEA electronic annotation; ISO sequence orthology

Genes annotated directly (3):
- A2m (alpha-2-macroglobulin): enables, IEA; ISO
- Cxcr1 (C-X-C motif chemokine receptor 1): enables, IEA; ISO
- Cxcr2 (C-X-C motif chemokine receptor 2): enables, IEA; ISO
